Organism: Danio rerio
Source: Alliance of Genome Resources disease annotations
Evidence codes: IEA electronic annotation

Associated genes (1):
- chuk (component of inhibitor of nuclear factor kappa B kinase complex): implicated via orthology, IEA based on CHUK (Hsa), Chuk (Mmu)

Disease: fetal encasement syndrome
A syndrome that has material basis in homozygous mutation in the CHUK gene on chromosome 10q24 and is characterized by multiple fetal malformations including defective face and seemingly absent limbs, which are bound to the trunk and encased under the skin.
Identifier: DOID:0060647
Synonyms: cocoon syndrome
Parent terms: is a autosomal recessive disease; is a syndrome; is a Skin Abnormalities; is a Fetal Diseases; is a Congenital Limb Deformities; is a Craniofacial Abnormalities
